response to stimulus involved in regulation of muscle adaptation
Homo sapiens, Harmonizome dataset GO Biological Process Annotations

Any process that results in a change in state or activity of a cell or an organism (in terms of movement, secretion, enzyme production, gene expression, etc.) as a result of a stimulus. This occurs as part of the regulation of muscle adaptation. (Gene Ontology, GO_0014874)

Link: http://amigo.geneontology.org/amigo/term/GO:0014874
Set type: biological process
Association: gene-biological process associations from curated gene annotations
Measurement: association by literature curation

Genes (10):
CASQ1 TRIM63 AGT NOL3 SCN5A HDAC4 MTMR4 RPS6KB1 MYOG FBXO32
